# Procaine

Organism: Homo sapiens
Source: Enrichr library MAGMA Drugs and Diseases
Set type: genes mapped to variants associated with a trait
Resource: https://github.com/nybell/drugsets/tree/main/DATA/GENESETS

Genes (18):
- MAOA (monoamine oxidase A)
- KCNN4 (potassium calcium-activated channel subfamily N member 4)
- SCN10A (sodium voltage-gated channel alpha subunit 10)
- KCNMA1 (potassium calcium-activated channel subfamily M alpha 1)
- KCNN1 (potassium calcium-activated channel subfamily N member 1)
- KCNMB4 (potassium calcium-activated channel subfamily M regulatory beta subunit 4)
- KCNN3 (potassium calcium-activated channel subfamily N member 3)
- KCNN2 (potassium calcium-activated channel subfamily N member 2)
- KCNMB3 (potassium calcium-activated channel subfamily M regulatory beta subunit 3)
- HTR3A (5-hydroxytryptamine receptor 3A)
- MAOB (monoamine oxidase B)
- GRIN3A (glutamate ionotropic receptor NMDA type subunit 3A)
- RYR2 (ryanodine receptor 2)
- KCNMB1 (potassium calcium-activated channel subfamily M regulatory beta subunit 1)
- SLC6A3 (solute carrier family 6 member 3)
- RYR1 (ryanodine receptor 1)
- CHRNA2 (cholinergic receptor nicotinic alpha 2 subunit)
- KCNMB2 (potassium calcium-activated channel subfamily M regulatory beta subunit 2)
